# protein folding in endoplasmic reticulum

Organism: Schizosaccharomyces pombe
Source: Gene Ontology annotations
Aspect: biological process
Evidence codes: IBA biological aspect of ancestor; IC inferred by curator; IEA electronic annotation; ISO sequence orthology; ISS sequence or structural similarity; TAS traceable author statement

A protein folding process that takes place in the endoplasmic reticulum (ER). Secreted, plasma membrane and organelle proteins are folded in the ER, assisted by chaperones and foldases (protein disulphide isomerases), and additional factors required for optimal folding (ATP, Ca2+ and an oxidizing environment to allow disulfide bond formation).

Genes annotated directly (7):
- ero11 (ER oxidoreductin Ero1a): involved in, IEA; IBA
- ero12 (ER protein folding oxidoreductin Ero1b): involved in, IEA; IBA
- pdi3 (disulfide isomerase Pdi3): involved in, TAS PMID:20013338
- scj1 (DNAJ domain-containing protein Scj1): involved in, IBA
- SPOM_SPBC13G1.05 (folding protein): involved in, ISO
- SPOM_SPBC17A3.05C (J domain-containing protein): involved in, ISS
- SPOM_SPBC3E7.09 (Sad1-UNC-like protein): involved in, ISO

Genes annotated directly: involved in, IC (9):
pdi1, cyp4, pdi2, mpd1, rot1, SPOM_SPCC777.12C, erj5, lsh1, erv2

Identifier: GO:0034975
Synonyms: oxidative protein folding; protein folding in ER
Parent terms: is a protein folding
